Organism: Homo sapiens
Source: Human Phenotype Ontology gene annotations

Genes with this phenotype in their diseases (1):
- C5 (complement C5): complement component 5 deficiency (OMIM:609536)

Phenotype: Generalized seborrheic dermatitis
Seborrheic dermatitis that is not localized to any one particular region.
Identifier: HP:0007569
Synonyms: Generalised seborrheic dermatitis; Generalised seborrheic eczema; Generalized seborrheic eczema
Parent terms: is a Seborrheic dermatitis
